Organism: Schizosaccharomyces pombe
Source: PomBase single-locus phenotype annotations

Genes whose perturbation gives this phenotype (5):
- cdc20 (DNA polymerase epsilon catalytic subunit Cdc20): cdc20-P287R (amino_acid_mutation, Not assayed or wild type, Western blot assay) PMID:34228709
- dfp1 (Hsk1-Dfp1 kinase complex regulatory subunit Dfp1): him1-delta177-222 (partial_amino_acid_deletion, Not assayed or wild type, microscopy) PMID:11402029; him1-delta154-222 (partial_amino_acid_deletion, Not assayed or wild type, microscopy) PMID:11402029; him1-delta154-194 (partial_amino_acid_deletion, Not assayed or wild type, microscopy) PMID:11402029; 1 more
- lem2 (LEM domain nuclear inner membrane protein Heh1/Lem2): lem2delta (deletion, Western blot assay) PMID:26746798
- orc1 (origin recognition complex subunit Orc1): orp1-4 (unknown, Not assayed or wild type, microscopy) PMID:8895665
- trx1 (thioredoxin Trx1): trx1delta (deletion, Western blot assay) PMID:28640807

Further genes annotated to more specific terms (9):
cnd2, rfc3, nap1, mcm4, chk1, cdc18, rqh1, rgf1, rad4

Phenotype: abnormal mitotic cell cycle DNA replication checkpoint
A cell cycle checkpoint phenotype in which the DNA replication checkpoint in a mitotic cell cycle is abnormal. The DNA replication checkpoint normally prevents the initiation of mitosis until DNA replication is complete. In a mutant, the checkpoint may fail to arrest or delay cell cycle progression under appropriate conditions, or the incidence or duration of arrest or delay may differ from wild type under any specified set of conditions.
Identifier: FYPO:0000173
Synonyms: abnormal mitotic cell cycle DNA replication checkpoint activation
Parent terms: is a abnormal regulation of G2/M transition of mitotic cell cycle; is a abnormal mitotic DNA integrity checkpoint
Child terms with annotated genes: increased duration of mitotic cell cycle DNA replication checkpoint (4); abolished mitotic cell cycle DNA replication checkpoint (2); decreased duration of mitotic cell cycle DNA replication checkpoint (3)
